Organism: Homo sapiens
Source: miRecords validated targets

Validated targets (1):
- VEGFA (vascular endothelial growth factor A): PMID 18320040

microRNA: hsa-miR-520g
